Organism: Gallus gallus
Source: Gene Ontology annotations
Aspect: cellular component
Evidence codes: IEA electronic annotation

Genes annotated directly (1):
- FSHB: part of, IEA

GO term: follicle-stimulating hormone complex
A gonadotrophic glycoprotein hormone secreted, in mammals, by the anterior pituitary gland; consists of alpha and beta subunits, the latter of which confers hormonal specificity.
Identifier: GO:0016914
Synonyms: follicle stimulating hormone complex; FSH complex
Parent terms: is a pituitary gonadotropin complex
